# CDK12

Organism: Homo sapiens
Source: miEAA, miRTarBase mature

microRNAs (25):
hsa-miR-10b-5p, hsa-miR-130b-5p, hsa-miR-193a-3p, hsa-miR-193b-3p, hsa-miR-216b-5p, hsa-miR-3613-3p, hsa-miR-3617-3p, hsa-miR-4311, hsa-miR-4443, hsa-miR-4524a-3p, hsa-miR-4753-3p, hsa-miR-4762-5p, hsa-miR-503-5p, hsa-miR-545-3p, hsa-miR-548aa, hsa-miR-548ap-3p, hsa-miR-548p, hsa-miR-548t-3p, hsa-miR-6515-5p, hsa-miR-6894-5p, hsa-miR-7154-3p, hsa-miR-744-5p, hsa-miR-765, hsa-miR-766-5p, hsa-miR-9-5p
